Organism: Xenopus laevis
Source: Alliance of Genome Resources disease annotations
Evidence codes: IEA electronic annotation

Associated genes (25):
- dsp.S (desmoplakin S homeolog): implicated via orthology, IEA based on DSP (Hsa)
- dsg2.S (desmoglein 2 S homeolog): implicated via orthology, IEA based on DSG2 (Hsa) | marker via orthology, IEA based on DSG2 (Hsa)
- dsp.L (desmoplakin L homeolog): implicated via orthology, IEA based on DSP (Hsa)
- dsg2.L (desmoglein 2 L homeolog): implicated via orthology, IEA based on DSG2 (Hsa) | marker via orthology, IEA based on DSG2 (Hsa)
- actn2.S (actinin alpha 2 S homeolog): implicated via orthology, IEA based on ACTN2 (Hsa)
- jup.S (junction plakoglobin S homeolog): marker via orthology, IEA based on JUP (Hsa)
- il6r.S (interleukin 6 receptor S homeolog): marker via orthology, IEA based on IL6R (Hsa)
- il6r.L (interleukin 6 receptor L homeolog): marker via orthology, IEA based on IL6R (Hsa)
- pkp2.S (plakophilin 2 S homeolog): implicated via orthology, IEA based on PKP2 (Hsa)
- jup.L (junction plakoglobin L homeolog): marker via orthology, IEA based on JUP (Hsa)
- cdh2.L (cadherin 2 L homeolog): implicated via orthology, IEA based on CDH2 (Hsa)
- lmna.S (lamin A/C S homeolog): implicated via orthology, IEA based on LMNA (Hsa)
- des.2.S (desmin, gene 2 S homeolog): implicated via orthology, IEA based on DES (Hsa)
- des.L (desmin, gene 1 L homeolog): implicated via orthology, IEA based on DES (Hsa)
- scn5a.S (sodium channel, voltage gated, type V alpha subunit S homeolog): marker via orthology, IEA based on SCN5A (Hsa)
- pkp2.L (plakophilin 2 L homeolog): implicated via orthology, IEA based on PKP2 (Hsa)
- tmem43.L (transmembrane protein 43 L homeolog): implicated via orthology, IEA based on TMEM43 (Hsa)
- gja1.L (gap junction protein alpha 1 L homeolog): marker via orthology, IEA based on GJA1 (Hsa)
- scn5a.L (sodium channel, voltage gated, type V alpha subunit L homeolog): marker via orthology, IEA based on SCN5A (Hsa)
- des.S (desmin, gene 1 S homeolog): implicated via orthology, IEA based on DES (Hsa)
- lmna.L (lamin A/C L homeolog): implicated via orthology, IEA based on LMNA (Hsa)
- des.2.L (desmin, gene 2 L homeolog): implicated via orthology, IEA based on DES (Hsa)
- gja1.S (gap junction protein alpha 1 S homeolog): marker via orthology, IEA based on GJA1 (Hsa)
- actn2.L (actinin alpha 2 L homeolog): implicated via orthology, IEA based on ACTN2 (Hsa)
- cdh2.S (cadherin 2 S homeolog): implicated via orthology, IEA based on CDH2 (Hsa)

Disease: arrhythmogenic right ventricular cardiomyopathy
An intrinsic cardiomyopathy that is characterized by hypokinetic areas involving the free wall of the right ventricle, with fibrofatty replacement of the right ventricular myocardium, with associated arrhythmias originating in the right ventricle and limited or no involvement of the left ventricle.
Identifier: DOID:0050431
Synonyms: Arrhythmogenic Right Ventricular Cardiomyopathy Dysplasia; Arrhythmogenic Right Ventricular Dysplasia; ARVC; ARVD; ARVD-C; CARDIOMYOPATHY, ARVC
Parent terms: is a intrinsic cardiomyopathy; is a congenital heart disease
Child terms with annotated genes: myofibrillar myopathy 1 (4); Naxos disease (4); arrhythmogenic right ventricular dysplasia 14 (2); arrhythmogenic right ventricular dysplasia 5 (1); arrhythmogenic right ventricular dysplasia 8 (2); arrhythmogenic right ventricular dysplasia 9 (2); arrhythmogenic right ventricular dysplasia 10 (2); arrhythmogenic right ventricular dysplasia 12 (2)
